GO term: nuclear-transcribed mRNA catabolic process
Species: Drosophila melanogaster
Database: Gene Ontology annotations
Description: The chemical reactions and pathways resulting in the breakdown of nuclear-transcribed mRNAs in eukaryotic cells.
Identifier: GO:0000956
Synonyms: nuclear mRNA breakdown; nuclear mRNA catabolism; nuclear mRNA degradation
Parent terms: is a mRNA catabolic process
Child terms with annotated genes: nuclear-transcribed mRNA catabolic process, nonsense-mediated decay (20); nuclear-transcribed mRNA catabolic process, deadenylation-dependent decay (32); nuclear-transcribed mRNA poly(A) tail shortening (21); deadenylation-dependent decapping of nuclear-transcribed mRNA (9); nuclear-transcribed mRNA catabolic process, deadenylation-independent decay (6); nuclear-transcribed mRNA catabolic process, non-stop decay (4); nuclear-transcribed mRNA catabolic process, no-go decay (1); nuclear mRNA surveillance (11); histone mRNA catabolic process (12)
Aspect: biological process
Evidence codes: IBA biological aspect of ancestor; IEA electronic annotation; IMP mutant phenotype

Genes annotated directly (4):
- CG8777 (uncharacterized protein): involved in, IMP PMID:17545151; IBA
- DCP1 (Decapping protein 1): involved in, IMP PMID:16678775
- DCP2 (Decapping protein 2): involved in, IMP PMID:17545151
- pcm (pacman): involved in, IMP PMID:17545151; IEA; IBA

Genes annotated directly: involved in, IBA (7):
Cbp20 cuff Rai1 Rat1 RpLP0-like Rrp4 Rrp40

Genes annotated directly: involved in, IEA (5):
- aqz (aaquetzalli)
- CG17768 (uncharacterized protein)
- Dis3 (Dis3)
- LSm1 (Like Sm 1)
- LSm7 (Like Sm 7)

Further genes annotated to more specific terms (70):
- armi (armitage)
- Cbp80 (cap binding protein 80)
- CG15262 (uncharacterized protein)
- CG31759 (uncharacterized protein)
- CG32533 (uncharacterized protein)
- CG3857 (uncharacterized protein)
- CG3909 (uncharacterized protein)
- CG6576 (uncharacterized protein)
- CG6729 (uncharacterized protein)
- CG7907 (uncharacterized protein)
- Cnot4 (CCR4-NOT transcription complex subunit 4)
- Cpsf100 (Cleavage and polyadenylation specificity factor 100)
- Cpsf73 (Cleavage and polyadenylation specificity factor 73)
- Csl4 (Csl4)
- CstF64 (Cleavage stimulation factor 64 kD subunit)
- cu (curled)
- cup (cup)
- Dcps (Decapping enzyme, scavenger)
- Edc3 (Enhancer of decapping 3)
- Ge-1 (Ge-1)
- Lsm10 (Lsm10)
- Lsm11 (Lsm11)
- mago (mago nashi)
- me31B (maternal expression at 31B)
- Mtr3 (Mtr3)
- nompA (no mechanoreceptor potential A)
- nonC (no-on-and-no-off transient C)
- Not1 (Not1)
- Not10 (CCR4-NOT transcription complex subunit 10)
- Not11 (CCR4-NOT transcription complex subunit 11)
- Not3 (CCR4-NOT transcription complex subunit 3)
- Pabp2 (Pabp2)
- PAN2 (Poly(A)-binding protein-dependent poly(A) ribonuclease 2)
- PAN3 (Poly(A) specific ribonuclease subunit PAN3)
- Patr-1 (Protein associated with topo II related - 1)
- pelo (pelota)
- pix (pixie)
- Pof (Painting of fourth)
- Pop2 (Pop2)
- Pos (Poseidon)
- pum (pumilio)
- Pym (Partner of Y14 and Mago)
- Rcd-1 (Required for cell differentiation 1)
- Rcd-1r (Rcd-1 related)
- Rga (Regena)
- roq (roquin)
- Rrp42 (Rrp42)
- Rrp45 (Rrp45)
- Rrp46 (Rrp46)
- Rrp6 (Rrp6)
- rump (rumpelstiltskin)
- Ski6 (Ski6)
- SmB (Small ribonucleoprotein particle protein SmB)
- SmD3 (Small ribonucleoprotein particle protein SmD3)
- SmE (Small ribonucleoprotein particle protein SmE)
- SmF (Small ribonucleoprotein particle protein SmF)
- smg (smaug)
- Smg5 (Smg5 nonsense mediated mRNA decay factor)
- Smg6 (Smg6)
- SNRPG (Small nuclear ribonucleoprotein G)
- sqd (squid)
- Swt1 (Swt1 RNA endoribonuclease)
- Sym (Symplekin)
- Tis11 (Tis11 zinc finger protein)
- tst (twister)
- twin (twin)
- Upf1 (Upf1 RNA helicase)
- Upf2 (Upf2)
- Upf3 (Upf3)
- Zcchc7 (Zinc finger CCHC-type containing 7)
